Organism: Rattus norvegicus
Source: Reactome, Enrichment Map gene sets
Note: members projected from human orthologs

Genes (74):
- Acbd3 (acyl-CoA binding domain containing 3)
- Ap1b1 (adaptor related protein complex 1 subunit beta 1)
- Ap1g1 (adaptor related protein complex 1 subunit gamma 1)
- Ap1g2 (adaptor related protein complex 1 subunit gamma 2)
- Ap1m1 (adaptor related protein complex 1 subunit mu 1)
- Ap1m2 (adaptor related protein complex 1 subunit mu 2)
- Ap1s1 (adaptor related protein complex 1 subunit sigma 1)
- Ap1s2 (adaptor related protein complex 1 subunit sigma 2)
- Ap1s3 (adaptor related protein complex 1 subunit sigma 3)
- Ap3b1 (adaptor related protein complex 3 subunit beta 1)
- Ap3s1 (adaptor related protein complex 3 subunit sigma 1)
- Ap4b1 (adaptor related protein complex 4 subunit beta 1)
- Ap4e1 (adaptor related protein complex 4 subunit epsilon 1)
- Ap4m1 (adaptor related protein complex 4 subunit mu 1)
- Ap4s1 (adaptor related protein complex 4 subunit sigma 1)
- App (amyloid beta precursor protein)
- Arf1 (ARF GTPase 1)
- Arrb1 (arrestin, beta 1)
- Bloc1s1 (biogenesis of lysosomal organelles complex-1, subunit 1)
- Bloc1s3 (biogenesis of lysosomal organelles complex-1, subunit 3)
- Bloc1s4 (biogenesis of lysosomal organelles complex 1 subunit 4)
- Bloc1s6 (biogenesis of lysosomal organelles complex 1 subunit 6)
- Chmp2a (charged multivesicular body protein 2A)
- Clint1 (clathrin interactor 1)
- Clta (clathrin, light chain A)
- Cltb (clathrin, light chain B)
- Cltc (clathrin heavy chain)
- Clvs1 (clavesin 1)
- Clvs2 (clavesin 2)
- Cpd (carboxypeptidase D)
- Ctsz (cathepsin Z)
- Dnajc6 (DnaJ heat shock protein family (Hsp40) member C6)
- Dnase2 (deoxyribonuclease 2, lysosomal)
- Dnm2 (dynamin 2)
- Dtnbp1 (dystrobrevin binding protein 1)
- Fth1 (ferritin heavy chain 1)
- Fth1-ps5 (ferritin heavy chain 1, pseudogene 5)
- Ftl1 (ferritin light chain 1)
- Ftl1l2 (ferritin light chain 1 like 2)
- Gak (cyclin G associated kinase)
- Gbf1 (golgi brefeldin A resistant guanine nucleotide exchange factor 1)
- Gns (glucosamine (N-acetyl)-6-sulfatase)
- Golgb1 (golgin B1)
- Hgs (hepatocyte growth factor-regulated tyrosine kinase substrate)
- Hip1r (huntingtin interacting protein 1 related)
- Hspa8 (heat shock protein family A (Hsp70) member 8)
- Igf2r (insulin-like growth factor 2 receptor)
- M6pr (mannose-6-phosphate receptor, cation dependent)
- Napa (NSF attachment protein alpha)
- Necap1 (NECAP endocytosis associated 1)
- Ocrl (OCRL, inositol polyphosphate-5-phosphatase)
- Picalm (phosphatidylinositol binding clathrin assembly protein)
- Pik3c2a (phosphatidylinositol-4-phosphate 3-kinase, catalytic subunit type 2 alpha)
- Pum1 (pumilio RNA-binding family member 1)
- Rab5c (RAB5C, member RAS oncogene family)
- Sh3d19 (SH3 domain containing 19)
- Sh3gl2 (SH3 domain containing GRB2 like 2, endophilin A1)
- Snap23 (synaptosome associated protein 23)
- Snapin (SNAP-associated protein)
- Snx2 (sorting nexin 2)
- Snx5 (sorting nexin 5)
- Snx9 (sorting nexin 9)
- Sort1 (sortilin 1)
- Stx4 (syntaxin 4)
- Tbc1d8b (TBC1 domain family member 8B)
- Tfrc (transferrin receptor)
- Tgoln2 (trans-golgi network protein 2)
- Tpd52 (tumor protein D52)
- Tpd52l1 (TPD52 like 1)
- Txndc5 (thioredoxin domain containing 5)
- Vamp2 (vesicle-associated membrane protein 2)
- Vamp7 (vesicle-associated membrane protein 7)
- Vamp8 (vesicle-associated membrane protein 8)
- Yipf6 (Yip1 domain family, member 6)

Pathway: trans-Golgi Network Vesicle Budding
Identifier: R-RNO-199992.1
